Term: Behcet's disease
Species: Homo sapiens
Database: DISEASES (Jensen lab), experiments channel; confidence from 1 to 5
Description: An autoimmune disease that is characterized by mucocutaneous manifestations, including recurrent oral and genital ulcerations, ocular manifestations, especially chronic relapsing uveitis, and systemic vasculitis involving arteries and veins of all sizes.
Identifier: DOID:13241
Synonyms: Adamantiades-Behcet disease; Adamantiades-Behcet Diseases; BD; Behcet's Syndrome; Behcet disease; Behcet Syndrome
Parent terms: is a autoimmune disease of cardiovascular system; is a anterior uveitis; is a mouth disease; is a primary immunodeficiency disease; is a vasculitis; is a Hereditary Autoinflammatory Diseases; is a vascular skin disease

Genes annotated directly: confidence 1, TIGA (31):
- ERAP1 (endoplasmic reticulum aminopeptidase 1)
- SPHK2 (sphingosine kinase 2)
- KLRC1 (killer cell lectin like receptor C1)
- SPACA4 (sperm acrosome associated 4)
- ERAP2 (endoplasmic reticulum aminopeptidase 2)
- KLRK1 (killer cell lectin like receptor K1)
- IZUMO1 (izumo sperm-oocyte fusion 1)
- FUT2 (fucosyltransferase 2 (H blood group))
- CLASP1 (cytoplasmic linker associated protein 1)
- DBP (D-box binding PAR bZIP transcription factor)
- KLRD1 (killer cell lectin like receptor D1)
- CAST (calpastatin)
- KLRC2 (killer cell lectin like receptor C2)
- HLA-C (major histocompatibility complex, class I, C)
- SACK1E (scaffolding CK1 anchoring protein E)
- SCHIP1 (schwannomin interacting protein 1)
- KLRC4 (killer cell lectin like receptor C4)
- TFCP2L1 (transcription factor CP2 like 1)
- MAMSTR (MEF2 activating motif and SAP domain containing transcriptional regulator)
- KLRC3 (killer cell lectin like receptor C3)
- MYO1B (myosin IB)
- RASIP1 (Ras interacting protein 1)
- RPL18 (ribosomal protein L18)
- FUT1 (fucosyltransferase 1 (H blood group))
- CA11 (carbonic anhydrase 11 (inactive))
- CNTN5 (contactin 5)
- EIF2S3B (eukaryotic translation initiation factor 2 subunit gamma B)
- STAT4 (signal transducer and activator of transcription 4)
- BCAT2 (branched chain amino acid transaminase 2)
- NTN5 (netrin 5)
- FGF21 (fibroblast growth factor 21)

Genes annotated directly: confidence 2, TIGA (20):
- DYRK3 (dual specificity tyrosine phosphorylation regulated kinase 3)
- C6orf15 (chromosome 6 open reading frame 15)
- CCR3 (C-C motif chemokine receptor 3)
- XCR1 (X-C motif chemokine receptor 1)
- CCHCR1 (coiled-coil alpha-helical rod protein 1)
- TCF19 (transcription factor 19)
- C1orf141 (chromosome 1 open reading frame 141)
- MAPKAPK2 (MAPK activated protein kinase 2)
- IL20 (interleukin 20)
- CCR1 (C-C motif chemokine receptor 1)
- IL12A (interleukin 12A)
- IL19 (interleukin 19)
- IL12RB2 (interleukin 12 receptor subunit beta 2)
- HLA-B (major histocompatibility complex, class I, B)
- PSORS1C2 (psoriasis susceptibility 1 candidate 2)
- IL23R (interleukin 23 receptor)
- POU5F1 (POU class 5 homeobox 1)
- IL10 (interleukin 10)
- PSORS1C1 (psoriasis susceptibility 1 candidate 1)
- MUC22 (mucin 22)
